Organism: Homo sapiens
Source: GenCC gene-disease validity submissions

Genes (1):
- GYG1 (glycogenin 1): definitive (autosomal recessive, Ambry Genetics); definitive (autosomal recessive, ClinGen) PMID:20357282 PMID:22198226; supportive (autosomal recessive, Orphanet) PMID:25272951; strong (autosomal recessive, PanelApp Australia) PMID:20357282 PMID:25272951

Disease: polyglucosan body myopathy type 2
Identifier: MONDO:0014526
